Breast Carcinoma (part 2 of 2)
Homo sapiens, DisGeNET, all sources

UMLS: C0678222
Class: Neoplastic Process

Score below 0.1, mostly text-mined, continued:
LTBP3, BCAM, SH2D1A, MAGEA2, MAN1A1, MAX, MCM6, MAP3K3, MAP3K5, MIP, MAP3K9, MAP3K10, MAP3K11, MMP10, MNT, MOS, MPG, MPZ, CITED1, MSRA, MSX1, MTAP, MT-ATP8, NUDT1, MTHFD1,
MUC6, MXI1, MYCL, MYH2, MYH10, MYH11, NAIP, NAP1L1, NDN, NDUFB3, SEPTIN2, NEDD8, NEO1, NFYA, NID1, NNAT, NMT1, NNMT, NODAL, NOS1, NTRK2, NTS, NUP98, OAS3, OLR1,
OXA1L, PAH, PAM, PCDH8, SERPINA5, PCP4, PDB1, SLC26A4, PEG3, PFKM, PFN2, PGC, PLCB2, PLCG2, PLEK, FXYD3, PLP2, PLXNA1, SEPTIN4, POR, PPBP, PPIB, PPM1B, PPP1R2, PPP2R2A,
PREP, MAPK6, MAPK11, DNAJC3, PSMC3, PSMD3, PSMD7, TAS2R38, PTGDS, PTH1R, PTPN3, RAB2A, RAD17, RAD23B, RAG2, RAP1GDS1, RARRES1, RARRES2, RBM4, RBMY1A1, REV3L, RFC2, RFC3, RFX1, RIEG2,
RORB, RPL10, RPL36A, RPS15A, RXRG, S100A2, SARS1, SAT1, SRL, CCL1, CCL4, CCL16, CCL25, CX3CL1, SDC4, SEL1L, SELENOW, SRSF1, SH3GL2, SHMT2, ST6GAL1, PMEL, SIX3, SLC2A4, SLC7A1,
SLC25A1, SLCO2A1, SMARCA1, SMPD2, SMS, SNTA1, SOX3, SOX11, SPAM1, SPN, SSAV1, SSTR1, SSTR5, AURKC, SULT1A2, TAP2, TCF7, TCF21, TCP1, TRA, CRIPTO3, TEAD4, TMBIM6, TFCP2, TGFBR3,
THPO, KLF10, TKT, TNFAIP3, TNP1, TPD52L2, TPM2, TPM3, TRPC3, TRPM2, TUB, TTR, TUBG1, TUFT1, UBC, UBE2B, UBE2E2, UGDH, UGT2B4, USP1, VCP, VLDLR, BEST1, WIPF1, WNT11,
XBP1P1, ZNF32, ZNF35, ZNF143, MEMO1, DNALI1, PAX8, ST8SIA4, SLC39A7, TFEB, MAFK, TUSC3, KAT6A, NUP214, SLC25A16, MFAP5, ALX1, TCL1A, CDR3, MIA, TKTL1, H4C9, ACOX2, H4C1, H4C4,
H4C6, H4C12, H4C11, H4C3, H4C8, H4C2, H4C5, H4C13, H4C14, CAVIN2, CUL2, SMARCA5, OGT, RAE1, SEMA7A, PARG, IFITM1, API5, KHSRP, PLPP1, USO1, HSD17B6, VAMP8, S1PR4, GPAA1,
TNFSF12, TNFSF9, RIPK2, FADD, DLK1, GGH, HCAR3, MTMR3, CCNA1, CACNA1I, CACNA1H, SELENBP1, NOL3, HAP1, SPAG9, USP2, USP8, PDLIM1, PCSK7, COX7A2L, MYOM2, SLC33A1, DCLK1, NOLC1, DLGAP1,
DLG5, NOG, TRIP4, NHERF2, LONP1, ZFYVE9, LIPG, RECQL5, RECQL4, SELENOF, EEF1E1, VPS4B, GOSR1, GDF3, RBM39, KIF20B, PITPNM1, MICAL2, CTR9, CEP57, BLTP2, SETD1A, HDAC4, RASSF2, GINS1,
IQSEC1, FGF19, THOC1, HNRNPDL, PTBP3, ABI1, PDCD6, BCL2L10, PARP2, RANBP9, CERT1, ARPC1B, TSPAN1, PPIF, ARPC2, OPTN, PDZK1IP1, ATP6AP2, LPAR6, ZNF197, RBM5, EIF1, NBR2, RABEPK, CNKSR1,
MAEA, DLEU1, LANCL1, TLR6, KLF2, MICU1, SEMA3A, TUBA1B, IRF9, TUBB4B, SYCP2, NOD1, PEMT, PIAS3, IFITM3, RAPGEF3, RBM14, FAM3C, MAD2L2, PIBF1, TADA3, NXF1, FBLN5, HYOU1, P3H3,
GLRX3, PRDX4, HTATIP2, SLC19A2, AKAP3, CCT2, HEXIM1, ARID3B, TRIM16, CAMKK2, CELF2, TNFSF13B, USP39, NRG3, NFAT5, SIX2, RAI2, CHL1, GIPC1, CCR9, STARD10, HCP5, MALT1, BLCAP, UTS2,
EHMT2, MORF4L1, PRDX3, CBX1, TOMM34, EBNA1BP2, CNMD, TOPBP1, DNAJB4, RCAN3, POPDC1, CORO1A, NUDT5, WIF1, POLI, KLK8, HPS5, CBX3, GABARAP, CASC3, ZNF652, PPM1E, MORC2, MAPRE1, PLA2R1,
ATF6, RAB3GAP1, SNW1, KIN, PTGR1, PAXIP1, NINL, DIP2C, NCOA6, PHF8, KDM6B, CIC, SEPTIN6, MPRIP, RCOR1, KANK1, FBXO28, PLCB1, ANKRD12, SIN3B, USP22, SIRT5, SIRT4, ABCB10, CBX7,
ZFYVE26, SUZ12, SRRM2, RBFOX2, DNPEP, PSD4, DDAH1, RIGI, SNHG1, PLA2G15, SMPX, FLRT2, BRD1, KIF4A, PANX1, RAD54B, MTO1, LETMD1, POC1A, PAMR1, SOSTDC1, PTPN23, PNKD, KANK2, TIPARP,
TENM4, ATRNL1, CHD5, KLK13, FBXO8, FBXO5, ERAL1, LHX6, AATF, CKAP2, HAVCR1, STEAP1, HBP1, NPTN, MLH3, SIGLEC7, DKK2, PALD1, LSM1, PDLIM3, CRCP, BMP10, HTRA2, DCPS, SLC27A6,
LINC00339, DROSHA, DNAJC15, OLA1, ICOS, RMC1, PADI1, A1CF, UBQLN1, SH3KBP1, ADGRE2, CHST11, TMED5, ASCC1, ISOC1, NDUFA13, GAL, MLXIPL, CPA4, NUSAP1, TFDP3, GOLM1, TLR8, FZR1, CHST15,
ATRAID, SCARA3, PRRX2, ISYNA1, NOP16, DTL, NCKIPSD, HDAC7, PTRH2, RTEL1, TMEM8B, RSF1, MAP3K20, SPA17, ADAM22, LINC00160, TERF2IP, DGCR8, EPB41L4A-DT, UGT1A8, LEPROT, TRIM44, ERCC6L, PGPEP1, NSUN2,
SEMA4C, SARS2, ODAM, TESC, LAMTOR1, PRPF38B, FANCL, MSTO1, APPL2, FANCI, TRIM62, BRF2, DRAM1, SYNJ2BP, HJURP, MCM10, ZNF331, HES6, SMPD3, KLK15, CHRNA9, UBE2Q1, ASAP3, DEPDC1, ATF7IP,
ENAH, CCAR1, AGK, OGDHL, PRR11, TDP1, CMTR2, ECHDC1, ZNF395, UNC45A, ACSS2, ALG1, PCDHGB7, SLC7A10, METTL3, LTB4R2, CCL28, MMP26, BCCIP, PNO1, SMARCAD1, LXN, MEPE, CTNNBIP1, ADAMTS9,
AKR1B10, RALGAPB, VANGL2, PBXIP1, RHOJ, TENM2, ARHGAP31, RPTOR, ZNF398, CFAP97, STIM2, PHRF1, MARK4, CYP4F11, NGB, CTDSP1, SCAF1, ACE2, HRH4, SCPEP1, SLC25A19, SRR, PIEZO2, NOD2, TINAGL1,
ROBO3, FBRS, ARHGAP9, SIL1, CSMD1, PDIA2, TNS3, ILRUN, MICAL1, CERK, P2RY12, CASD1, MRPL41, PINK1, ZBTB10, RHPN1-AS1, CHAC1, MAPKAP1, DERL1, BRCC3, NOX5, PAGR1, TIPE2, FAT4, ARHGAP10,
CENPU, E2F8, EHMT1, KDM8, PIP4K2C, SETD6, TUBA4B, PIF1, SPSB1, PREX2, CEP70, TNKS2, WNT5B, TRIM11, SNX27, SACK1D, ANP32E, VMP1, RAB1B, KIF18A, AIF1L, FAM107B, RHNO1, FERMT3, CRISPLD2,
TLCD3B, ITCH, ROPN1L, EMILIN2, ASCC2, MINDY4, ING5, AKT1S1, ELOF1, BRSK1, LCOR, PLPP5, MAK16, AFAP1L2, GLYR1, KDM2B, ACCS, LOXL3, FOXD2-AS1, PHF5A, NKD1, TSPYL5, WNT3A, FGD3, MLIP,
MCU, LINC00473, TBL1Y, ANKRD44, WDR20, TMEM88, TIMM50, UBE2Q2, MYOCD, FOXP2, EGLN3, UCN3, MAL2, MIR155HG, TNFRSF13C, ARL11, FOXP4, LRRK2, H4C16, TPPP2, TC2N, TIPE1, OSCP1, LINC00628, TSACC,
IQGAP3, TSHZ2, RBM45, CPEB2, DOCK11, S100A16, BRI3BP, E2F7, A2ML1, GPAT2, GPBAR1, BTLA, PAQR3, KLB, FAM53A, SLC2A12, PEBP4, SLC5A8, DNAAF4, CITED4, SYNPO2, IMMP1L, CADM4, CT83, UCMA,
ADGRF5, KDM1B, LINC00518, HOXA11-AS, SPDYA, RICTOR, PCSK9, MAGEA2B, FGF14-AS2, FBXL19-AS1, NEK8, CXCL17, KLK9, RSPO1, ZNF326, DOK7, RGMB, SCAI, LIN9, POTED, LINC01139, ARMH1, ABCB5, CPP, RBMY2DP,
SOX2-OT, LINC01193, SKA2, GEN1, RGSL1, PRAC2, NCR3LG1, LINC01116, RBMY1D, USP17L9P, BRCA1P1, SMIM10L2A, ARLN, MIRLET7E, MIRLET7I, MIR129-2, MIR130B, MIR15B, MIR181A2, MIR184, MIR186, MIR187, MIR196A1, MIR198, MIR199A1,
MIR199A2, MIR208A, MIR219A1, MIR30D, MIR32, MIR9-1, TNFSF12-TNFSF13, MIR2052HG, MIR302B, MIR328, MIR331, MIR346, MIR384, MIR422A, H4C15, MIR362, MIR18B, MIR433, MIR410, MIR491, MIR511, MIR520C, MIR500A, MIR505, MIR506,
HYCC1, CERNA2, CRNDE, SMIM10L2B, MIR9-2HG, LINC00598, NME1-NME2, MIR539, MIR411, MIR568, MIR569, MIR574, MIR592, MIR597, MIR652, SSX2B, NBAT1, MIR668, MIR454, MIR675, ZGLP1, VTRNA2-1, MIR888, MIR665, MIR873,
MIR301B, MIR543, MIR937, MIR874, EGOT, ST8SIA6-AS1, MAPT-AS1, AGAP2-AS1, KIR2DS2, MANCR, LOC100288966, MIR1247, MIR1307, MIR1204, MIR1301, MIR1290, LINC00673, MIR3646, LINC01133, LUCAT1, ADAMTS9-AS2, LINC00968, RBM14-RBM4, RPL17-C18orf32, MIR4728,
MIR4530, MIR4732, H3P12, HIF1A-AS2, APOBEC3A_B, LSINCT5, BLACAT1, CCAT2, PRNCR1, TRPM2-AS, IATPR, AK6, GHET1, SAILR, IRAIN, GACAT3, PERCC1, SIRT1-AS, SOX2-SRR2, LINP1, LNCRNA-ATB, H3P7, H3P24, H3P28, H3P42,
H3P47, H3P40, AADAC, AAMP, AARS1, ABCB7, ABL2, ABR, ACADM, ACADSB, ACAT2, ACTA1, ACTC1, ACVR1B, ACVR2A, ACVR2B, ADARB1, ADCYAP1R1, PLIN2, ADH5, ADORA1, ADORA2B, ADRA1D, ADRA2C, GRK3,
AP2A2, AEBP1, AHCY, AHSG, AK4, ALAD, ALDH3A1, ALDH1B1, ALOX5AP, ALPI, ALPL, ALX3, AMBP, AMD1P2, AMELX, AMPD1, ANK3, SLC25A4, SLC25A6, APAF1, BIRC3, APOA4, APOBEC1, APOC1P1, AQP8,
AQP7, AQP9, ARF4, RHOB, RND3, ARHGDIG, ARL2, ARSD, ARSF, ASCL2, ASIP, ASL, ASNS, ASPA, ATP1B1, ATP2B1, ATRX, KIF1A, AZU1, BCAT2, BCL2L1, BCL2L2, BCL7A, BCL9, TNFRSF17,
BCR, BDH1, BLMH, BNC1, BMP1, BMP5, BMP8B, BNIP1, BOK, ZFP36L2, BTC, BTD, BTF3, BYSL, GAS8-AS1, CA11, CACNA1E, CALB2, CALD1, CALML3, CALU, CAMLG, CAPNS1, CASP4, CASP5,
CASP6, RUNX1T1, CBL, SERPINH1, CBR3, CCKBR, FLVCR2, CD1A, CD3D, CD5L, CD22, CD27, CD86, ENTPD3, ADGRE5, SEPTIN7, CDC25B, CDH4, CDH15, CDH17, CLGN, CEL, CENPE, CETP, CFL2,
CEACAM8, CHD1, CHD3, CHD4, AKR1C4, CHGB, CHM, CHRNA5, CKB, CIRBP, CKS2, CLCA1, CLK2, CLTA, CLTC, CCR3, CMKLR1, LTB4R, CMM, CNGB1, PLK3, CNP, CNTN1, COL4A1, COL4A2,
COL4A5, COL11A1, COL12A1, COL15A1, CORT, COX4I1, COX5B, COX6C, CPA1, CPB1, CPM, CRABP1, CRAT, CREM, CRIP1, CSNK2A2, CSNK2B, CSTF1, CTNNA1, CTNND2, CTRL, CTSG, CTSZ, CYB5A, CYLC2,
CYP2A7, CYP3A7, CYP2C18, CYP2D7, CYP2J2, CYP4B1, CYP11B1, DAB1, DGKA, DAZ1, DCTD, DCX, DDC, DFFA, DFFB, DHODH, DLAT, DLG3, DLX2, DLX5, DNM1, DNA2, DNM2, TRDMT1, DOCK3,
DPT, DPYS, DPYSL2, DPYSL3, SLC26A3, DRD1, DRD3, DRD4, DRD5, DSC1, DSC2, DSG3, DSPP, DUSP5, DUSP7, DUSP8, DUSP9, DVL3, DYRK1A, E2F6, ECE1, EDA, S1PR3, EFNA3, MEGF9,
EGR4, EIF2S1, EIF2B1, EIF2S3, EIF4B, EIF4G2, SERPINB1, ELF4, ELK4, EMD, EN2, ENSA, EPB41, EPB41L2, EPHA7, EPHB3, ERV3-1, ETV3, EVI2B, EWSR1, EZH1, F11, FANCE, FAH, FANCB,
FBN2, FCER1A, FCGR1BP, FCGR2B, FGA, FGD1, FGF9, FGL1, FHL3, FOXG1, FOXD1, FOXL1, FOXE1, FOXS1, FLII, MLANA, FLT3, FLT3LG, FMO5, FOLR3, FPR1, FRA6E, FRA7H, FTH1P3, FTL,
FUCA1, FUS, FUT2, FUT3, FUT6, FYB1, GABRA3, GABRP, GAD2, GALNS, LRRC32, GAS1, GAS6, DRC4, GATA6, GBX2, GCNT2, GCSH, GCY, MSTN, GFRA3, B4GALT1, GIP, GJB1, GLA,
GM2A, GNA11, GNAO1, GNAQ, GNB1, GOLGA1, GP1BA, GPLD1, GPM6B, CCR10, XCR1, GPR17, GPR19, GPR35, GRK4, MKNK2, GPT, GPX7, GRIK3, GRIN1, GRM4, GSR, GSTM4, GSTM5, GTF2I,
GUCY1B1, GYPB, GYPE, GUCY2D, GZMM, H2BC5, HAGH, HARS1, HELLS, CFH, CFHR1, HIP1, UBE2K, HIVEP2, HK1, HLA-DOB, HLA-DRA, HLA-DRB3, HLA-DRB5, HLA-E, HLCS, HMBS, HMGCS2, HNRNPF, HOXA4,
HOXA6, HOXB1, HOXB2, HOXB4, HOXB8, HOXC@, HOXD1, HOXD3, HPS1, HPX, HRH1, HSF2, HSPA1L, HSP90AA2P, HSPE1, DNAJB1, NDST1, FOXN2, HTR1B, HUS1, ICAM4, ID2, IDS, CFI, IFN1@,
IFNAR1, IFNGR1, IFNGR2, IFNW1, IGHG3, IGHMBP2, IL3, IL12B, ILF2, ILF3, IMPDH1, IMPDH2, INHBB, INPP5D, INPPL1, INSM1, IRF2, IRF4, ITGA1, ITGA7, ITGAL, ITGAX, ITIH2, ITIH4, ITPKA,
JUP, KCNA1, KCNK1, KIF3C, KIF5A, KIF5B, KIR2DL3, KLKB1, KLC1, KIF22, KRT1, KRT2, KRT15, KRT81, LAMA5, LAMB3, LAMP1, LAMP2, LBP, LCP1, LDHC, LHB, LIG1, LIMK2, FADS1,
LMNB1, LORICRIN, LRP2, LSS, LTBR, LY6E, LY75, LYZ, CAPRIN1, NBR1, SMAD5, SMAD6, MAGEA1, MAGEA3, MAGEA4, MAGEA5P, MAGEA12, MAP2, MAT1A, MAT2A, MATK, MATN1, MBD1, MC1R, MC3R,
MCM5, ADAM11, MEF2A, MEFV, MAP3K4, RAB8A, MFAP4, MGAT1, MGAT3, CD99, MICB, ATXN3, MLN, MMP12, MMP15, MNAT1, MSH4, MT-CO3, MTM1, MT-ND2, MT-ND3, MT-ND4, MT-ND5, MUC3A, MUC5AC,
MYCN, MYH6, MYL4, MYO1C, MYO1D, MYO5A, MYO6, NCAM2, NDP, NDUFB9, NDUFS4, NEFM, NEFH, NFATC1, NFATC3, NFATC4, NFE2L1, NFIB, NFIC, NFIL3, NKX3-1, NME3, CNOT3, NOVA1, NOVA2,
PNP, NPPA, NPPB, NPR1, NPY2R, NPY5R, SLC11A2, NRDC, NRL, NTF4, ROR2, NUP88, NR4A2, OAZ1, OGDH, OGN, SIX6, OTX1, OTX2, OXT, P2RY6, P4HA1, PARN, PCBP1, PCDH7,
PCSK1, CDK16, CDK18, PDC, PDCD2, PDE4A, PDE4B, PDE8A, PDGFB, PDHB, PDK4, PENK, CFP, PFDN4, PFKP, PGAM1, PGD, PGM3, ABCB4, PHF2, PHKG2, SERPINA1, SERPINB9, PIK3C2A, PIK3C2B,
PIK3C3, PITX1, PKD3, PKLR, PLA2G2A, PLAGL2, PLCB4, PLXNA2, PNMT, PON2, POU2F1, PPA1, PPAT, PPP1CA, PPP1R3C, PPP1R7, PPP2CA, PPP2R1A, PPP2R5C, PPP2R5E, PPP4C, PPP3R1, PPP5C, PPT1, NPY4R,
PRB4, PRCP, PRIM1, PRIM2, PRKACA, PRKACG, PKIB, PRKCE, PRKCH, PRKCSH, MAPK10, MAPK13, MAP2K3, PROC, PRODH, PRPS1, PRSS3, PRSS8, PSEN1, PSMB4, PSMB5, PSMB7, PSMB8, PYY, PSMD1,
PSMD2, PTGER2, PTGER3, PTK7, TWF1, PTMA, PTMAP4, PTPN14, PTPRG, PTPRK, PTPRM, RAD1, PYGB, PYGM, RAB3A, RAB5B, RAC2, RAP1B, RAP2A, RAP2B, RAPSN, RARS1, ARID4A, RBL1, RBMS2,
RDX, RENBP, TRIM27, RHAG, RHEB, RMRP, RN7SL1, RNF6, RNU2-1, RNY1, ROM1, RPL3, RPL5, RPL7A, RPL8, RPL13, RPL39, RPS9, RPS16, RPS19, RPS27A, RTKN, RTN1, RYR3, S100A12,
VPS52, ACSM3, SALL2, TSPAN31, ATXN8OS, SCN1B, SCN2A, SCN3A, SCN4B, SCNN1A, SCP2, CCL3, CCL7, CCL14, SDF2, SDHA, SEA, SEC14L1, SFRP4, SRSF2, SRSF5, SRSF6, TRA2B, SFTPC, SGTA,
ITSN1, FBXW4, SHOX2, ST3GAL3, SLAMF1, SLC1A2, SLC3A1, SLC4A1, SLC5A1, SLC5A2, SLC6A3, SLC6A6, SLC7A2, SLC8A1, SLC11A1, SLC16A2, SLC18A1, SLC22A1, SLC22A5, SLIT3, SMARCC1, SMN1, SMN2, SIGLEC1, SNRPN,
SOX12, SPIB, SPINK1, SPOCK1, SPRR2A, SRD5A1, SRI, RO60, SSR1, SSRP1, ST2, STK4, STX1A, STX3, STYX, SULT1C2, VAMP1, VAMP7, SYCP1, SYN1, TACR2, TAF7, TALDO1, TBCC, TBL1X,
TBX5, TBXA2R, TBXAS1, TCEA1, TCEA2, TCEA3, ELOB, HNF1A, TCF12, TCF20, TCN1, TRBV20OR9-2, TDG, TEAD1, TEP1, TF, TFE3, THBD, THBS4, THOP1, TIAL1, TJP1, TLE1, TLE4, TLN1,
SEC62, NR2E1, TSPAN8, TMOD1, TMPO, CLDN5, TNFAIP2, TNFAIP6, TNNC1, TNNT1, TNXB, TOP2B, TOP3A, TPH1, TRAF1, TRAF3, TRO, TRPC6, TSHR, TSPY1, EIPR1, GFUS, TTF1, TNFSF4, TYRO3,
UBE2D2, UBE2D3, UBE2V2, UCHL3, UCN, UMOD, UCK2, UPK2, USF2, USH2A, VCL, VGF, VIPR2, VRK2, VWF, WARS1, WNT6, WNT7A, WNT9A, YWHAE, ZAP70, ZFX, ZIC1, CNBP, ZNF23,
ZNF24, ZNF121, ZBTB35, ZMYM2, ZNF224, ZNF236, ZYX, PTP4A1, LRP8, PCAP, SCLC1, SEMA3B, FZD3, ST7, BRD3, NCOA4, CSRP3, MLF2, AD5, CDK2AP1, DPF3, GPR68, ANP32A, ST8SIA2, COIL,
AKAP1, GDF5, CHAF1B, DVL1P1, ESS2, KDM5C, EPX, BRAP, FZD6, H2AC20, H2BC8, H2BC7, H2BC10, H2BC21, PIP5K1A, PLA2G10, SPARCL1, SNHG3, LTBP4, RASAL1, CUL4B, KLF11, IRS4, CDC42BPA, GEMIN2,
MMP23B, MMP23A, LIPF, HAT1, GAS7, YBX3, CAMK1, BARX2, PIR, AP3B1, TCAP, YARS1, MADD, PDLIM4, PRKRA, LY6D, RGS20, NOP14, PLA2G4C, RUVBL1, PSMG1, UNC5C, RTCA, AOC3, KCNK5,
ABCB11, LAMTOR3, EIF3C, EIF3D, EIF3G, EIF3H, GALNT4, B3GALT4, TRADD, TNFRSF25, EED, RNMT, TNFSF14, TNFRSF14, RGS11, CDKL1, FGF17, CES2, LIN7A, AKAP4, ALDH1A2, SGPL1, FUBP1, ZPR1, SLC5A6,
EIF2B4, EIF2B2, EIF2B5, CPNE3, BUD31, PRP4K, AP1S2, CACNA1G, MBD4, KYNU, BTRC, MGAM, P4HA2, USP13, RPS6KA4, LIMD1, TNFSF18, CLIC3, BRSK2, BAZ1B, CCRL2, TAAR5, DOK2, CLDN12, ASH2L,
CLDN10, BPY2, PKMYT1, DNAJA3, USP6, SLC16A6, CNOT9, PRPF4, PRPF3, AIFM1, CCNB2, ARHGEF1, ATG12, PDCD5, HGS, DYRK1B, SLC6A5, TMSB10, SCAF11, OSMR, RASSF9, BUB3, SLC16A7, MSC, GCM2,
GPR50, CACNA2D2, GPR55, S1PR2, CD83, COPS2, TRIP13, CNOT8, RPL23, LHX2, ITGBL1, RAB9A, NRXN3, STOML1, LPXN, TMPRSS11D, FADS2, CYP7B1, NTN1, NCR2, MED23, MED7, ITM2B, ITM2A, PCYT1B,
EIF4E2, SLC25A27, KIF23, ADAMTS4, ADAMTS3, ADAMTS2, GAL3ST1, SCAMP1, TP53I11, TP53I3, IGDCC3, RAB3D, APBA3, MACROH2A1, CCL4L2, BABAM2, CDC42BPB, WTAP, NFE2L3, CARTPT, FEZ1, ZNF592, SOCS5, ZNF516, CEP135,
SAFB2, SDC3, VGLL4, UBE3C, ESPL1, USP6NL, NOS1AP, DOCK4, SLK, TOX, RAPGEF5, TM9SF4, PIEZO1, ARHGAP11A, ARHGEF11, TRIM14, ZBTB24, HEPH, PPP1R26, MAGI2, PJA2, TLK1, TOX4, RHOBTB1, NUAK1,
FIG4, UBAP2L, SRGAP3, G3BP2, ATP2C2, ARNT2, KBTBD11, PAN2, PUM3, HS3ST3B1, HS3ST3A1, USP3, SLC23A2, TNFSF15, MED13, CCS, NR1D2, RBX1, FGFBP1, SLC12A6, FRAT1, TROAP, SH2D3C, DNAJB6, SMC4,
IL18BP, DPP3, HUWE1, GPC6, KIF20A, ACTR1B, RASGRP1, PDIA6, CLEC3A, FAM13A, MBNL2, ABI2, WASF2, TSHZ1, ALG3, MPHOSPH10, MPZL2, USPL1, PSMD14, PRG4, CTDSPL, ANGPTL7, KLRG1, TRIB1, RASGRP2,
GPHN, SPRY2, ZMPSTE24, AKAP8, STAG1, LILRB2, APBB3, SMYD5, TFG, TRIM22, CACNG2, BTN3A3, CPQ, BASP1, IFI30, MERTK, ZNHIT1, TIMM44, UBE2E3, CAP2, VAT1, STK25, SEMA6B, SEMA4F, APPBP2,
DDX17, IFI44, GNLY, PRPF8, PAICS, TRIM3, RBCK1, NPRL2, SPINT2, KHDRBS3, CD226, CGRRF1, GNA13, DLL3, SLC12A7, OGA, PLK4, STAG2, RAI1, MAP3K2, PLK2, ZMYND11, ARPP21, NEK6, NCKAP1,
CYSLTR1, GJB6, HSPH1, FRS2, ALDH1L1, POLR1G, RUVBL2, ME3, C1QL1, WDR3, CPSF4, JTB, GADD45G, EDAR, MAGED2, COPS8, TMED2, COPS6, KCNQ1OT1, IMMT, SLC38A3, SLC27A4, SLC27A2, TENT4A, CPSF6,
SPACA9, ADAMTS8, ADAMTS5, PRSS23, KRR1, CIT, ZWINT, PLAAT3, HHLA2, STRAP, ADAMTS6, MAP4K1, AKAP10, DUSP10, PDCD10, ZHX1, SLC6A14, HRH3, DCTN3, XPOT, NRM, USP18, TREX1, ACKR5, ECD,
TUSC2, MGLL, SYNPO, NID2, CLCA4, IKZF3, IKZF2, ATF5, PUF60, VASH1, CHSY1, CILK1, CNKSR2, FASTKD2, DZIP1, INPP5F, ANKRD6, CARD8, FAN1, NCBP2, SEPHS2, SCAP, TRIM32, NT5C2, CEP131,
TTC39A, RAB21, FAIM2, USP33, DOP1A, MYT1L, TNIK, ZHX3, CMTR1, HECW1, PEG10, ARHGAP26, KIF1B, MCF2L2, CUL9, ANKLE2, LPIN1, RFTN1, DIP2A, PHLDB1, CYFIP1, FBXL7, GSE1, ARL6IP1, ACSBG1,
PLEKHM2, MLC1, SIK2, TMEM131L, PDS5A, MINAR1, OTUD3, DDHD2, CAMTA1, MCF2L, ADGRL2, ADGRL3, MGRN1, NEMP1, ICOSLG, DMXL2, DNAJC13, TUT4, NEDD4L, SYNM, SUN1, ZNF629, ARHGEF12, PUM2, SRGAP2,
ECPAS, PIP5K1C, TMED3, RYBP, RHOQ, TARDBP, OTP, SF3B3, CBX6, TRAM1, TNFRSF13B, MACF1, POFUT1, KAT6B, CABIN1, NNT, MMD, PIK3R5, ATP6V0A2, TSPAN12, PADI4, PRG1, CASP14, FAM215A, RUSC1,
CBLC, EDC4, SLC7A11, CEMIP2, PPIL2, IFIT5, SHC2, RASGRP3, PGLS, BRI3, NOCT, TPSG1, TXN2, SULT4A1, POU2F3, NIPBL, ASF1A, ARMC8, RCHY1, TMEM158, ZDHHC5, CLIC4, NECTIN3, SYF2, VIRMA,
EGFL6, NGDN, L3MBTL1, RPAP1, GIGYF2, APPL1, RAI14, HERC4, TANC2, WSB1, INTS1, SPAG8, PTTG3P, FBXW8, PLA2G2D, FGF21, RGS17, MYEOV, GREM1, SNORD24, CHORDC1, CYFIP2, ATP2C1, ZBTB32, ACAD8,
LAMP3, MTBP, B3GAT1, PDE7B, INPP5J, CPNE7, INTU, HCAR1, GNMT, PCDH17, HPLH1, RND1, DHDH, TNRC6A, UBE2S, PCSK1N, DESI1, EML4, SLCO4A1, SLCO3A1, SLCO1B3, REM1, MAGEH1, NOB1, NTMT1,
KLF15, NDUFAF4, PHPT1, LGALSL, CFAP20, FHOD1, TMOD4, CYP2S1, REPIN1, TRPM5, CNOT7, TRA2A, GPSM2, CCDC106, GPR132, DSE, PKN3, ANAPC4, DNMT3L, IL19, SLC25A24, PRICKLE4, NRBF2, RHOD, SLC39A2,
OBP2A, ERO1A, SOX8, VSX1, SOCS7, EHD2, RRM2B, G0S2, NOX3, GALNT9, DEF6, GEMIN4, ANO7, NEUROG3, TAS2R13, TRAT1, DERL2, MRPS18C, PRLH, LAP3, ATL1, RPS27L, APIP, TMX2, CRYL1,
SH3GLB1, PHF20L1, INSIG2, CHCHD2, HSD17B12, SLC45A2, JPT1, EGFL7, DBR1, GPN3, ZDHHC2, CLDN18, PHF20, NT5C3A, PIPOX, DNAJC27, TLR7, GMPR2, CD320, ZDHHC3, ARMCX1, SLC25A37, PLAC8, SPG21, DACT1,
TAOK3, ZMYND10, POMP, ANGPT4, CRLF3, PRKAG2, POLK, SNX9, ANAPC7, MAGEC2, VGLL1, REV1, NAT8B, LIMA1, RTCB, TRIAP1, UFC1, ETV7, TMEM14C, ANAPC11, RAB6B, IL23A, LARP7, AZIN1, TRIM33,
METTL13, PIGT, CHMP3, RASD1, MPC1, NLK, ACSL5, ZNF44, RAB23, RAPGEF6, GHRL, INPP5K, KDM3B, IL17D, TM6SF1, LRP1B, STX18, BCO1, PRKAG3, IL20RA, FGFRL1, DUOX1, SLC37A1, SETD4, CHRAC1,
NANS, CYCS, TREM1, SLC38A2, DNAJC10, SSH1, ATAD2B, TAF7L, CCHCR1, EPB41L4B, UGT1A10, UGT1A6, LZTFL1, DDX56, CCNJ, PAF1, UGT1A4, UGT1A3, CRLS1, RRN3, MARCHF5, ZRANB1, BTG4, MED18, TRIT1,
DYM, GIPC2, LRRC49, GDPD2, FNBP1L, DPP8, ST7L, ANKHD1, BLTP3A, NCAPG2, DUSP23, SOHLH2, SDHAF2, AIRIM, TIPIN, PIGX, TMEM70, PIH1D1, CDCA4, TYW2, SUSD4, TMEM45A, ARGLU1, GPATCH2, ARHGAP17,
PNPO, MRPS18A, NUDT11, RPRD1A, PLEKHG6, MAP1S, ATAD3A, P3H2, LRRC1, UBA6, OGFOD1, PACC1, ASXL2, DNAI7, STYK1, PI4K2A, LGR4, LRRC59, BATF3, PLXNA3, SUPT20H, OTUB1, PRR5, STAP2, THUMPD1,
ZDHHC7, CHD7, SLC48A1, RNF126, NBPF1, RABL6, VAC14, CCDC88A, IPO9, IQCC, ASF1B, HHAT, PARVA, DHX32, INAVA, H2AJ, ZNF415, DEPDC1B, CSGALNACT1, CACNA2D3, ST6GALNAC1, FOXJ2, DOK5, VPS11, DCAF6,
SELENOS, ARHGAP15, CISD1, USE1, GSDMB, GABRQ, RCC2, AJAP1, SLC50A1, KLHL7, PCDHG@, PCDHB@, PCDHA@, TEX15, TEX14, RNF17, RNF20, CPXM1, GKN1, DNAJC12, EIF5A2, CLDND1, JPH1, ZC3HAV1, BDH2,
THAP10, MAP3K7CL, C1GALT1, NMUR2, PAK6, CA10, BMAL2, DUSP22, ENY2, RGMA, PARP6, KIF15, CCNL1, TIGAR, CYSLTR2, KMT5AP1, REXO4, CAMK1D, CD177, RTN4, GJC2, CORO1B, VARS2, SLC39A10, SELENON,
SENP7, ZNF304, TTYH1, SPC25, NMRAL1, SLC24A3, NDRG3, BIRC6, TBC1D24, KIDINS220, NLGN4X, MAVS, HACE1, MICAL3, PCDH10, KIF17, WDR48, TSHZ3, NHSL3, EPB41L5, CHD8, USP37, MIER1, EPG5, NCOA5,
G6PC2, LSM2, CCDC181, MUC3B, PTBP2, RBPJP4, TP53INP2, SRPRB, CREBZF, RPRD1B, OVOL2, OPRPN, UBL5, SIGIRR, MYG1, EDA2R, IGAN1, ELAC2, ALX4, PROK2, BCORL1, CHP2, NECAB3, TP53AIP1, ERVK-6,
PERP, CDH23, PBLD, MCCC2, PARVG, CENPK, RTP4, MAGEF1, SLC39A8, P3H1, SEMA4A, PDLIM2, ARHGEF28, NSD1, MMP25, CDH22, ARAP3, DCLRE1C, ATG3, CPEB1, GIGYF1, NUCKS1, ACBD3, ENGASE, CYP3A43,
FBXL17, NIBAN2, NABP1, PAPOLG, CENPH, MRPL40, CDK15, ZFP69B, WNK2, DLK2, CUEDC2, PVRIG, DDX54, CARD14, TMEM43, IRX3, MMEL1, HMGN5, NKAP, CERS4, NAA16, RHBDF2, PPP1R3B, NLRX1, SMC6,
MANEA, RIOX1, MORC4, NPEPL1, TBL1XR1, SUV39H2, ZNF668, RERGL, FBXO31, SHCBP1, HAND2-AS1, AGBL2, CSPP1, CPSF7, CBLL1, HDAC11, GGNBP2, PRR5L, CYBRD1, SCD5, CPED1, SVEP1, STN1, ESRP2, C10orf88,
MUS81, HKDC1, FBXO11, ALPK1, WDR26, SPHKAP, CPEB4, COASY, PDCD1LG2, TSGA10, ASXL3, ZNF436, EEPD1, DUSP16, KDM7A, PRRT1, ILKAP, ZBP1, CLPTM1L, ITFG1, SLC38A1, TMX1, GDPD5, TDRD3, VOPP1,
MAGED4B, ACTL8, CDT1, DIAPH3, DOCK8, PPP1R14C, ADAMTS12, TLR10, SLCO5A1, VANGL1, TRIM56, SPRY4, MED25, QTRT1, PITPNM3, NUF2, TEX101, PARP9, TRAPPC9, RIOK1, MARVELD1, ATAD3B, RAB34, TBC1D10A, CDCA7,
LRMDA, EIF2A, TATDN1, IMMP2L, SLC4A11, CCDC8, MAGT1, RAB6C, USP44, RNASEH2C, BLTP1, TRAF7, TMEM126A, HSDL2, SARNP, HVCN1, SYVN1, MAP3K21, SLC12A8, USP38, USP32, TRIM63, SLC9A7, PPP1R9B, CCDC54,
GPT2, SPSB2, KMT5C, C19orf48P, GPAT3, PLCD4, ABHD14B, ZNF496, MIR503HG, ZNF503, KLHL22, RIOX2, PTPN5, FBH1, PPP1R15B, ATG4C, MAEL, ATG4D, MIR22HG, SACK1A, SNHG12, KRT90P, ALG2, RGS8, NKD2,
GFM1, SCIN, NAV1, ABCC10, SEC16B, AQP10, DYNC2I2, KCNH7, UNC5A, MED30, BMF, GADD45GIP1, DUOXA1, CARMIL3, JPT2, BOD1, DERL3, SLFN11, CHRDL1, ZNF300, TMEM132C, SPECC1, ATXN3L, MILIP, ZNF276,
PGAP3, ARHGAP18, SFXN1, ORMDL3, ABCC12, BIRC8, CAVIN3, IL17F, MTFR2, CDCA5, TMEM54, HELQ, CMTM1, CYP2U1, PIK3IP1, SLC35A4, LINC00310, LACTB, PSMG3-AS1, CCDC85A, RHPN1, FBXO32, VASN, ATG4A, OMA1,
UHRF2, ZNF501, DNAAF10, TGM7, GRIN3B, TOP1MT, CNTROB, LRG1, THEM4, ANTXR2, EXOSC6, MMP21, SFR1, CYCSP25, FGD4, ALKBH2, FOXN4, SPPL3, TDRD9, PAQR4, TMEM219, USP43, TMEM132E, CYB5D2, TBC1D16,
CPT1C, TDRD10, HMGB4, GOLT1A, UHMK1, CIMAP3, BHLHE23, PIGU, AHSA2P, CD200R1, SETD9, EMB, JMY, NCOA7, MTPN, VPS37A, ADHFE1, PXDNL, DBH-AS1, FUNDC1, UPRT, MAGEE2, ACTRT1, GPR119, MUC17,
ASB6, GATA5, DYNLL2, NRSN1, HT, SRXN1, SIRPA, MIB2, MUC15, TTC36, OR2AG1, KRT80, FBXL14, SLC38A6, HAPLN3, IL34, VMA12, CCBE1, SLC25A52, APCDD1, TMC4, SPC24, TICAM1, ZNF569, CREB3L4,
HJV, B3GALNT2, PYHIN1, SIK1, AIFM3, TEKT4, SMYD1, LINC00309, DAB2IP, IRX2, RUNDC3B, PRSS3P2, AMOTL1, FEZF1-AS1, IQUB, LRATD2, LINGO2, SHOC1, MOSPD2, RHOXF1, USP51, SLC35G1, TMTC3, CLEC14A, SPRED1,
SLFN5, FBXO39, PLPPR5, HFM1, WBP2NL, RASSF6, SGMS2, BHLHA15, HTR3C, PSORS1C2, ADAMTS15, ADAMTS17, ADAMTS18, ASXL1, DNAJB1P1, NLRP6, AGO3, AGO4, PLPP4, RILPL2, TMT1B, RMST, PAOX, ADCY4, CT62,
MLKL, GGN, LINC00466, CRTC2, TET3, PIKFYVE, TMEM17, ARL13B, FLCN, UNC13D, RDM1, HTRA4, SUSD3, SLC36A1, TMEM26, TBATA, HYLS1, SLC37A2, DDIAS, LRTOMT, DOK6, OTUD1, HEPACAM, FAM171A1, ALKBH3,
SKA3, ZUP1, OPN5, FOXK1, THSD7A, SRRM3, SACK1B, MAPK15, RNASEH1, NEIL2, MMS22L, MSRB3, YTHDF3, BRWD3, RNF169, PROSER2, OR2T6, ANKK1, CT47A11, PAN3, PTF1A, GPX6, FAM133B, ASPM, STEAP2,
HS6ST3, NPAS4, HCA1, BCL9L, OR10A4, RASSF3, MUC19, LINC00641, CASC22, HCCAT5, ZNF763, WDR62, ZFP82, MIR7-3HG, SLC25A41, MIR23AHG, RUSC1-AS1, MIF-AS1, STPG4, EPHA6, PABPC1P10, SUMF1, CTBP1-AS, FRYL, LINC00491,
MROCKI, SNHG15, DLX6-AS1, NSMCE2, TRARG1, EIF4E3, CELIAC2, CHSY3, CLEC4D, IFNE, HSR, HCAR2, LINC01089, CLEC4G, APRG1, ARSI, TSPAN33, RSPO2, VSIG1, SIAH1P1, NANOS1, NEK5, STAC2, RSPO4, TMPRSS7,
ZFP57, IGFBPL1, SLC35B2, AMIGO2, ARPIN, NUP43, ZACN, DND1, HDDC3, ENHO, SLC27A1, CA13, HMGA1P7, SNHG5, CEP85L, C10orf143, C12orf75, SERPINA13P, RTL1, TIPE3, CCL4L1, YPEL2, HRNR, MIR99AHG, LRRC75B,
PCARE, TSPYL6, MUSTN1, LRRC26, CSAG3, C1QL3, FENDRR, LINC00668, HAGLR, KPNA7, IFITM10, CUEDC1, LINC01561, ANKHD1-EIF4EBP3, MIRLET7A1, MIRLET7A2, MIRLET7D, MIRLET7F1, MIR101-1, MIR124-2, MIR125B1, MIR128-2, MIR133A1, MIR147A, MIR16-1,
MIR197, MIR217, MIR218-2, MIR24-1, MIR28, MIR33A, MIR92A2, MIR95, PIM3, SMIM22, MAP1LC3C, NRARP, BPY2B, BPY2C, MIR151A, MIR367, MIR196B, TARP, POTEE, SUMO1P3, EID3, MIR377, ANIB3, DUXAP9, CT45A1,
ATXN7L3B, KIR2DL5B, ANKRD30BL, PGM5-AS1, MIR363, HNP1, MIR376B, MIR488, MIR432, MIR496, MIR498, MIR520G, MIR507, MIR509-1, MIR510, HAS2-AS1, NPS, KLKP1, LINC00589, MBOAT4, BCRP1, RASSF10, LINC00520, LINC00273, SCFV,
CT47A7, ASAH2B, PAX8-AS1, H3P38, SNORA7B, MIR33B, MIR449B, MIR551A, MIR552, MIR553, MIR559, MIR562, MIR567, MIR573, MIR577, MIR578, MIR584, MIR588, MIR589, MIR591, MIR593, MIR599, MIR600, MIR601, MIR603,
MIR612, MIR613, MIR616, MIR621, MIR622, MIR627, MIR628, MIR645, MIR92B, MIR650, MIR653, SNORD118, CT47A10, CT47A9, CT47A8, CT47A6, CT47A5, CT47A4, CT47A3, CT47A2, CT47A1, TSPY3, LINC00460, MAGED4, CARMN,
USP17L24, USP17L25, USP17L26, USP17L27, USP17L28, USP17L29, USP17L30, C2orf92, MEMO1P1, HULC, SPANXB1, UNC5B-AS1, TEX46, OIP5-AS1, TBC1D3, MIR766, MIR802, PSS, TMEM170B, MIR298, MIR450B, MIR934, MIR942, MIR933, MIR939,
MIR365A, FGF13-AS1, TFAP2A-AS1, FOXO6, JMJD7, AFA1, AD11, ZFHX4-AS1, LINC00899, MEF2B, LOXL1-AS1, TSPY10, H3P20, MIR1284, MIR1471, MIR1915, MIR1287, MIR1249, MIR1296, MIR1256, MIR1229, MIR1207, MIR1297, MIR1228, MIR1266,
MIR1245A, MIR664A, MIR1179, MIR1236, MIR1469, MIR1267, ZEB2-AS1, MIR663B, MIR762, MIR2276, MIR761, MIR548J, H3P41, LOC100422227, MIR3188, MIR1193, MIR4293, MIR4316, MIR4301, MIR3200, MIR3065, MIR1972-2, MIR3141, MIR4262, MIR3184,
MIR4282, MIR3196, MIR374C, MIR3609, MIR3614, MIR3922, MIR3666, MIR3617, MIR3942, MIR3908, RAD51-AS1, UBE2Q2P16, ITGB2-AS1, LINC02582, LOC100505909, LINC00963, HOTAIRM1, GAS6-DT, CBR3-AS1, LIFR-AS1, MRPS30-DT, MIR497HG, GAS1RR, TUNAR, CCAT1,
LINC00707, CT47A12, SNHG16, C8orf17, LINC00458, LINC01016, LY75-CD302, BCL2L2-PABPN1, RAB4B-EGLN2, BIVM-ERCC5, ERVK-2, MIR4469, MIR4428, MIR4458, MIR4480, MIR4513, MIR4485, MIR4766, MIR4665, MIR4484, MIR4443, ERVK-12, ERVK-15, ERVK-22, NNT-AS1,
MIR5188, HEIH, CERS6-AS1, FSBP, CYP3A7-CYP3A51P, ERVK-11, MYB-AS1, STARD13-AS, HOXC-AS3, HOXC13-AS, IFNG-AS1, COMETT, FOXD3-AS1, LINC01355, NPY4R2, EZR-AS1, LINC01483, LINC01787, CFAP20DC-AS1, ADAMTS9-AS1, ODC1-DT, LINC01585, LOC101930370, MIR6826, MIR6861,
MIR6882, MIR8073, MIR7847, MIR6875, MIR8084, ROCR, CSAG2, LOC102723971, LNCTAM34A, LINC01287, FOXC2-AS1, LOC105371849, LINC01614, LOC105377871, LOC108004545, TALAM1, SNORD138, LOC110283621, LOC110599580, BTG3-AS1, SIRLNT, H3P33
